Transcription factor: GLIS3 (GLIS family zinc finger 3)
Species: Homo sapiens
Database: ChEA3 tissue library, circulatory
Content: genes co-expressed with the factor in samples of this tissue

Co-expressed genes (300):
GSE1, OSMR, IL1R1, YAP1, TSHZ3, COL1A2, TEAD1, CUX1, MRAS, NFIX, DENND2B, ARHGEF40, ALDH1L2, CCDC80, FAM168A, COL3A1, GRAMD2B, HIVEP2, C3, PTGIS, ADAMTS2, RAB31, COL4A4, BMPR1A, UST,
LGALS3BP, LGR4, TEAD3, ENAH, CTBS, PRRX1, L3HYPDH, ZCCHC24, CFH, HEG1, PKNOX2, ZHX3, SH3PXD2A, COL6A3, CLIP4, SMIM14, THBS2, ALDH3B1, CALD1, C1QTNF1, B4GALT4, DIPK1A, ZNF558, FBN1, COL16A1,
SNX33, HSPA12A, ATP13A3, BICC1, MSC, CDK14, COL1A1, CLMP, GATA6, VDR, NR3C1, HEPH, MAP9, LMO7, VCAN, PRKAB2, FAM8A1, LMCD1, SLCO3A1, MR1, PKD2, PKDCC, MAML2, CCDC8, DACT1,
GPR135, MDFIC, EMILIN1, PDGFRA, CREB3L1, CEBPD, DDR2, C1S, ZHX2, TNS3, CFB, SERTAD2, SIK3, SLC16A2, GLI2, ADD3, ZFHX4, RECK, SOCS5, CYBRD1, MEIS3, NT5C2, SEMA3C, PPP3CB, MN1,
FRS2, ARRDC4, C1R, FSTL1, GXYLT2, ARHGAP42, AZI2, C1orf198, B3GNT9, VLDLR, PRKG1, PID1, CACNG7, GFPT1, COL4A3, LMO4, PCSK7, RNASE4, SNAI2, MACROH2A2, POM121L9P, B4GALT1, SIDT2, RUNX1, EDIL3,
SNX30, EPS8, LOXL1, PRR16, TMEM167B, LNPK, BACE1, DACT3, SPEG, APPL2, ADCY7, MFAP5, TRIB2, ARNT2, MXRA8, FRMPD4, SLC2A10, UMAD1, ADAMTSL4, SLC31A1, PTPN13, HDDC2, AKT2, SPRED2, ANKRD13A,
HIF1A, IRS1, SSC5D, BHLHE41, SGPP1, FGF11, LPAR1, CD200, UTP14C, PTK2B, ROBO1, BAG2, LRP1, PRKD1, NHS, SEMA5A, SIPA1L1, TCTN1, GABRE, FBLN2, TMEM165, COL6A2, AP4E1, RP11-48O20.5, ITGBL1,
ITGA11, MBOAT2, PCDHGB5, CYTH3, SYNC, ARHGEF25, PTPRJ, ORMDL3, ASPH, CHSY1, SSH1, FAS, GATA4, LHFPL6, FGF2, AMMECR1, TTPAL, DEPTOR, GNG2, LARP6, CDH11, PCDHGC3, ADAMTS1, AKR1C1, SERPINE2,
ARNT, VASN, SHOX2, TMEM131, SLAIN2, PPIEL, CNST, CLDN12, MAPK10, ASS1, DOCK11, BEND6, FAM231D, GPC6, PCBP3, DPY19L3, NDRG1, LRP12, PLAGL1, GPR176, NXPH4, AEBP1, VANGL2, SLC22A15, ADAMTS12,
SLC39A14, KCNJ9, COL5A2, YTHDF3, RP11-29H23.5, DTWD1, RHBDD1, CTIF, BCL6, FAM47E-STBD1, MAP4K3, AHR, GDF10, SMARCD3, VGLL3, SLC11A2, SDC2, PTGS1, RAB23, UGP2, RUNX2, ZNF655, PCDHGA2, IFT80, PLEKHA2,
PLPP1, CAP2, GFPT2, IL1RAP, COL6A1, NEK7, FZD7, HLCS, IGIP, OSBPL8, KCTD11, EHBP1, SH2D4A, SAMTOR, VPS37A, HYCC1, C22orf46P, SERPING1, PRKCI, PAPPA, LIMA1, FBXO9, PDK1, MRC2, TGFBI,
PIM1, TRIQK, EVI5, HERPUD1, IL17RD, BRSK1, RAB7B, SHISAL1, ATXN1, MGAT3, TAB3, SLC4A4, SNX24, TNS1, CAMK2D, BMI1, TAGLN, PACS1, STS, KIAA1755, RBPMS, SLIT3, CPS1, ZNF334, AGFG1
